SM1L.apa
Caenorhabditis elegans, Alliance of Genome Resources curated wild-type expression

Diagonal tail muscle cell of pedigree SM1L.apa.

Identifier: WBbt:0007289
Parent terms: is a post-embryonic cell; is a diagonal muscle left

Genes expressed here (1):
- dig-1 (Mesocentin): (Nematoda Life Stage, in situ reporter) PMID:16887823
